Organism: Homo sapiens
Source: DISEASES (Jensen lab), knowledge channel; confidence from 1 to 5

Genes annotated directly: confidence 4, UniProtKB-KW (37):
- TMEM240 (transmembrane protein 240)
- ATXN7-2
- CACNA1G (calcium voltage-gated channel subunit alpha1 G)
- TDP2 (tyrosyl-DNA phosphodiesterase 2)
- SCYL1 (SCY1 like pseudokinase 1)
- BEAN1 (brain expressed associated with NEDD4 1)
- ITPR1 (inositol 1,4,5-trisphosphate receptor type 1)
- FGF14 (fibroblast growth factor 14)
- DAGLA (diacylglycerol lipase alpha)
- CCDC88C (coiled-coil and HOOK domain protein 88C)
- TRPC3 (transient receptor potential cation channel subfamily C member 3)
- DAB1 (DAB adaptor protein 1)
- EEF2 (eukaryotic translation elongation factor 2)
- PRKCG (protein kinase C gamma)
- TPP1 (tripeptidyl peptidase 1)
- TTBK2 (tau tubulin kinase 2)
- FAT2 (FAT atypical cadherin 2)
- MME (membrane metalloendopeptidase)
- KCND3 (potassium voltage-gated channel subfamily D member 3)
- PUM1 (pumilio RNA binding family member 1)
- VPS41 (VPS41 subunit of HOPS complex)
- TGM6 (transglutaminase 6)
- SNX14 (sorting nexin 14)
- ELOVL4 (ELOVL fatty acid elongase 4)
- GRM1 (glutamate metabotropic receptor 1)
- TBP (TATA-box binding protein)
- PNPT1 (polyribonucleotide nucleotidyltransferase 1)
- ELOVL5 (ELOVL fatty acid elongase 5)
- ATXN7 (ataxin 7)
- ZFHX3 (zinc finger homeobox 3)
- PLD3 (phospholipase D family member 3)
- ATXN10 (ataxin 10)
- THAP11 (THAP domain containing 11)
- KCNC3 (potassium voltage-gated channel subfamily C member 3)
- AFG3L2 (AFG3 like matrix AAA peptidase subunit 2)
- PPP2R2B (protein phosphatase 2 regulatory subunit Bbeta)
- STUB1 (STIP1 homology and U-box containing protein 1)

Genes annotated directly: confidence 5, MedlinePlus (13):
FXN, ZIC1, ATM, APTX, ZIC4, SETX, XRCC1, PNKP, ATN1, PIK3R5, FOXC1, SYNE1, SACS

Genes annotated directly: confidence 5, MedlinePlus | confidence 4, UniProtKB-KW (5):
- ATXN1 (ataxin 1)
- ATXN2 (ataxin 2)
- ATXN3 (ataxin 3)
- CACNA1A (calcium voltage-gated channel subunit alpha1 A)
- NOP56 (NOP56 ribonucleoprotein)

Further genes annotated to more specific terms (65):
ABCB7, AGRN, AHI1, AMPD2, APCS, APOE, APP, ARL13B, B9D1, B9D2, C2CD3, CC2D2A, CEP104, CEP120, CEP290, CEP41, CHMP1A, CLP1, CLU, CPLANE1, CSPP1, CST3, DNAJC19, EXOSC3, GPC1,
HSPG2, IFT140, IFT172, INPP5E, ITM2B, KATNIP, KIAA0586, KIF7, MKS1, NPHP1, OFD1, PDE6D, PNPLA6, POC1B, RARS2, RNF216, RPGRIP1L, SDC1, SDC2, SDC3, SEPSECS, SERPINA3, SIL1, TCTN1, TCTN2,
TCTN3, TMEM107, TMEM138, TMEM216, TMEM231, TMEM237, TMEM67, TSEN2, TSEN34, TSEN54, TTC21B, TTPA, TWNK, VRK1, ZNF423

Term: cerebellar disease
A brain disease that is characterized by damage to brain substance located in cerebellum; has symptom ataxia, has symptom dysarthria, and has symptom cerebellar cognitive affective syndrome.
Identifier: DOID:2786
Synonyms: cerebellar diseases; Cerebellar Disorder; cerebellar disorders; Cerebellar Dysfunction; Cerebellar Dysfunctions; Cerebellar Syndrome
Parent terms: is a brain disease
Child terms with annotated genes: Joubert syndrome (34); pontocerebellar hypoplasia (10); Dandy-Walker syndrome (3); primary cerebellar degeneration (73)
